# REACTOME_CHROMATIN_MODIFYING_ENZYMES

Organism: Mus musculus
Source: MSigDB 2026.2.Mm, Reactome pathways

Chromatin modifying enzymes

Members (202):
Actl6a, Actl6b, Aebp2, Arid1a, Arid4a, Arid4b, Arid5b, Ash1l, Ash2l, Atf2, Atf7ip, Brd1, Brms1, Brpf1, Brpf3, Brwd1, Carm1, Ccnd1, Cdk4, Chd3, Chd4, Coprs, Dnmt3a, Dot1l, Eed,
Ehmt1, Ehmt2, Ezh2, Gatad2a, Gatad2b, H2ac1, H2ac10, H2ac11, H2ac12, H2ac13, H2ac15, H2ac18, H2ac19, H2ac20, H2ac21, H2ac22, H2ac23, H2ac24, H2ac25, H2ac4, H2ac6, H2ac7, H2ac8, H2bc1, H2bc11,
H2bc12, H2bc13, H2bc14, H2bc15, H2bc18, H2bc21, H2bc22, H2bc23, H2bc24, H2bc26, H2bc27, H2bc3, H2bc4, H2bc6, H2bc7, H2bc8, H2bc9, H3c1, H3c10, H3c11, H3c13, H3c14, H3c15, H3c2, H3c3,
H3c4, H3c6, H3c7, H3c8, H4c1, H4c11, H4c12, H4c14, H4c16, H4c17, H4c18, H4c2, H4c3, H4c4, H4c6, H4c8, H4c9, Hat1, Hcfc1, Hdac1, Hmg20b, Ing4, Ing5, Jade1, Jade2,
Jade3, Jmjd6, Kansl1, Kansl2, Kansl3, Kat6a, Kat6b, Kat7, Kat8, Kdm1a, Kdm1b, Kdm2a, Kdm2b, Kdm3a, Kdm3b, Kdm4a, Kdm4b, Kdm4c, Kdm4d, Kdm5a, Kdm5b, Kdm5c, Kdm6a, Kdm6b, Kdm7a,
Kmt2a, Kmt2b, Kmt2d, Kmt5a, Kmt5b, Kmt5c, Mbd3, Mcrs1, Meaf6, Mecom, Msl1, Msl2, Msl3, Mta1, Mta2, Mta3, Ncoa1, Ncoa2, Nfkb1, Nfkb2, Nsd1, Nsd2, Nsd3, Ogt, Padi1,
Padi2, Padi3, Padi4, Padi6, Pax3, Pbrm1, Phf2, Phf20, Phf21a, Phf8, Prdm16, Prdm9, Prmt1, Prmt3, Prmt5, Prmt6, Prmt7, Rbbp4, Rbbp5, Rbbp7, Rcor1, Rela, Rest, Riox2, Rps2,
Sap30, Sap30l, Setd1a, Setd1b, Setd2, Setd3, Setd6, Setd7, Setdb1, Setdb2, Smarca4, Smarcb1, Smarcc1, Smarcc2, Smarcd1, Smarcd2, Smarcd3, Smarce1, Smyd2, Smyd3, Suds3, Suv39h1, Suv39h2, Suz12, Uty,
Wdr5, Wdr77

Exact source: R-MMU-3247509
